Organism: Canis lupus familiaris
Source: Gene Ontology annotations
Aspect: biological process
Evidence codes: IEA electronic annotation

Genes annotated directly (2):
- AICDA (activation induced cytidine deaminase): involved in, IEA
- CTNNBL1 (catenin beta like 1): involved in, IEA

Further genes annotated to more specific terms (21):
- BATF (basic leucine zipper ATF-like transcription factor)
- CD40LG (CD40 ligand)
- CYREN (cell cycle regulator of NHEJ)
- EXOSC6 (exosome component 6)
- HMCES (5-hydroxymethylcytosine binding, ES cell specific)
- LIG4 (DNA ligase 4)
- MCM3AP (minichromosome maintenance complex component 3 associated protein)
- MLH1 (mutL homolog 1)
- MSH2 (mutS homolog 2)
- MSH3 (mutS homolog 3)
- NFKBIZ (NFKB inhibitor zeta)
- PMS2 (PMS1 homolog 2, mismatch repair system component)
- POLQ (DNA polymerase theta)
- PRKDC (protein kinase, DNA-activated, catalytic subunit)
- REV1 (REV1 DNA directed polymerase)
- SAMHD1 (SAM and HD domain containing deoxynucleoside triphosphate triphosphohydrolase 1)
- SANBR (SANT and BTB domain regulator of CSR)
- SMC2 (structural maintenance of chromosomes 2)
- TCF3 (transcription factor 3)
- XRCC4 (X-ray repair cross complementing 4)
- YY1 (YY1 transcription factor)

GO term: somatic diversification of immunoglobulins
The somatic process that results in the generation of sequence diversity of immunoglobulins.
Identifier: GO:0016445
Synonyms: somatic diversification of antibodies
Parent terms: is a somatic diversification of immune receptors; part of immunoglobulin production
Child terms with annotated genes: somatic diversification of immunoglobulins involved in immune response (6); somatic hypermutation of immunoglobulin genes (8); somatic recombination of immunoglobulin gene segments (14)
